Organism: Homo sapiens
Source: Harmonizome dataset DisGeNET Gene-Disease Associations
Set type: disease
Association: gene-disease associations curated from genetic association studies
Measurement: genetic association by data aggregation from genome-wide association and other genetic association studies

Genes (2335):
ASS1, C3, MELK, TLR9, HMGB3, GADL1, MID1, S100A1, IL6ST, SPIN1, PTP4A1, GABRB2, PAFAH1B3, ATG10, YBX1, LOX, COIL, ITGB3, RGMB, PAX6, PES1, WWOX, PRDM14, HCLS1, CHD5,
UPP1, TRIM16, SKA2, TENM1, CIP2A, ALPK1, GOT2, CTNND1, TRAPPC9, NEBL, SSX2IP, TBC1D9, CCND1, SETMAR, SERPINE1, KMT2B, CXCR2, PIR, MCFD2, TRAF4, MSI1, LAD1, SMAD4, TACSTD2, CLDN2,
CAPNS1, FLCN, PRDM5, GLB1, NUDCD1, GPLD1, GOLPH3, RARA, NME1, TOB1, CSNK2A2, MYO1G, TES, PRDX4, NFE2L3, PAEP, PDCD4, EPHA4, SOX9, IL2, CTBP2, UQCRC2, CAVIN2, MUC5AC, TET1,
CYP24A1, ADIRF, KLRK1, MBD1, MIEN1, WWP2, PFN1, GRIK3, ITCH, KRT16, IMPDH2, BSG, IGF2, TUFT1, IFNG, H3C4, PROK1, CYP17A1, BCL11A, GOLM1, KIF3C, LTF, HSPA2, KIF22, PTEN,
CPOX, SMR3B, ELF3, GATA3, AREG, EPHB6, HCFC1R1, MCM7, ARMCX3, UGT2B15, NUBPL, ZNF143, PEBP1, NIPBL, EMP3, TMEM238L, SEMA5A, NFATC2, MUC16, CLDN7, SOX6, RILPL2, PCDH20, XPR1, MKI67,
HHLA2, FNDC3B, TNFRSF6B, OSM, FABP1, CDC73, ZBED1, TNFSF11, DSC2, ROS1, SASH1, LIAT1, ASPM, NOP53, AK4, NCAM1, IL17F, TUSC1, FXYD5, CDK5, MMP3, AGT, H3C3, FAF1, CX3CL1,
SLIT2, APOD, MTA1, NME3, MRPL44, CHEK2, NOTCH2, ADAM15, JAK2, MT-CO2, WASF2, PTMA, THRB, VAV1, RCN1, ANKRD36B, MLH1, ANPEP, TGFA, PHF20, MAP3K1, BAP1, RASSF1, IRF8, PIWIL4,
TGFBRAP1, TYRP1, GAB2, CXCL9, HIPK2, LGALS2, NECTIN4, LPL, ITGAL, PSD, IRF7, TCF3, RASA1, H3C6, POU5F1, TBX1, LASP1, ITLN1, DDX49, LEF1, KLF6, EIF3A, BECN1, LPA, SPINK6,
MKNK2, RAB27A, FGFR2, HIF1A, FOXO3, A1CF, DNAJB7, EZR, IL1R2, MMP12, FASN, BICRA, KRT20, APLN, THBS1, CHCHD2, CDK4, SENP2, AGO2, SOAT1, ARMC8, FABP3, PARP1, EFNB2, TOR2A,
POLM, TLR4, NECTIN1, PDE5A, BMP2, GOLPH3L, PDGFRB, VTCN1, GAS6, DKK1, TPCN2, AZIN1, HSPD1, ZNRD2, SEMA3F, DHH, CALCR, KDM1A, GREM2, SMARCA4, NUSAP1, LZTS1, TYR, LIN28A, FOXD3,
DNMT3A, PCDH17, TFAM, SOX17, CDC25B, CYP4V2, ECRG4, RNASE1, SGK1, MSI2, CDC25C, PDGFD, BTLA, RUNX2, MFGE8, RIPK4, ETS2, GNB3, SLC5A2, KISS1, NKD2, MIP, PPP2CA, EGFR, NRG1,
PHLPP2, PDLIM7, ANO1, SLC16A1, SQLE, RARB, MUC5B, TEK, ERG, PPP1R2C, DACT1, NGF, PEG10, TERT, SCO2, TIAM1, COMT, ACTN4, EBI3, MUC20, ING5, TMEM67, PRKCA, RBM4, KIN,
AMBP, KRT17, CTSB, SOX3, ARHGEF7, LONP2, AURKB, HSPBP1, CTSK, PLRG1, PVR, RBM5, TP53AIP1, ANXA10, PRUNE1, SAA2, GPRC5A, CNFN, CISD2, BMP7, KLF2, PTPN6, MAP1LC3B, CD63, HOXB13,
HSPB2, CTH, KLF5, CRABP2, NAMPT, SOD2, SLC35F2, SATB1, F9, PBK, MMP8, SLC12A9, CSF1, LMO2, ZSWIM5, SNAI1, NOX4, KDM6B, COPB2, GLS, FBXW2, WRAP53, MARS1, GIT1, SPARC,
RSF1, BCAT1, ZIC1, RAD17, CIC, CD34, EIF4EBP1, FGD5, LCN2, CTHRC1, CLEC3B, CASP9, DLL4, SERPINB2, ERCC1, PER2, RABEPK, KLK7, DEPDC1B, CCR7, ADGRE2, IL22, IFIT2, HOXB9, ORAI1,
ITGA5, RGCC, H3C2, NDST1, PLAGL2, MAML1, OPCML, MCTS1, PPM1D, H2AZ1, IQGAP1, SEC62, MCL1, ANGPT1, ST6GAL1, LIMK1, PHGR1, MVD, IL11, TLR3, PDIA3, TGFB1I1, TCF4, CCL3, KHDRBS1,
MSH6, SEMA3A, SIPA1, PSME3, CAT, POT1, FOXP2, RXRA, DCTN6, SMN2, MYEOV, COX6B1, CRMP1, TNFRSF11A, FOXD1, KRT19, TUSC3, ADAM17, LILRB1, ACVRL1, IFI27, CNTN1, CMTM8, GADD45A, B3GALNT1,
CCNG2, LDHA, REPS2, ARID1B, SUV39H1, SRSF5, HACE1, APC, MSR1, JAG1, PAX2, ADIPOR1, GUCY2C, EPHA3, F13A1, XRCC2, CENPF, MUC3A, CRP, NTRK1, ELAVL2, TSPAN1, CCL5, MZF1, NAPSA,
SERPINE2, GATA1, STYK1, ASAP1, PROM1, TFF1, FOXQ1, ARHGEF5, PRKCB, NNMT, SEPTIN9, POU1F1, GGCT, PTPN1, HEY1, PFKP, MAGEA2, EFS, WIF1, IGF2BP3, STMN1, ABHD5, MAPK8, RPL22L1, IHH,
CCDC34, KHSRP, ID4, EGR1, GALNT7, SETD5, SCAND3, HPSE, ELF5, CTSL, CYC1, EIF6, MMUT, SAPCD2, CIB1, WNT3A, EEF1D, SND1, SLC19A2, RACK1, EIF3H, ETV4, KRAS, UCP3, ABCC1,
SLC25A27, COL1A1, TIMP3, CLDN4, SRSF2, MMP19, MBL2, CTAG1A, ADAM10, TP53BP2, LDHB, TXN, ADRB2, ERBB2, BRAF, TLR7, CTTN, RETREG1, KCNJ3, LPCAT1, CNN3, MTA3, APOBEC3B, VCP, HMGB2,
RBM3, ITGB6, PDE4A, NECTIN2, ARHGEF2, EDN1, HOXD11, FOXM1, KNL1, EI24, CMIP, FOXD2, EGFL7, TMED7-TICAM2, TKTL1, NELL1, CDKN2A, TMOD4, NKD1, DLEC1, CDH13, CXCL16, RAD50, SLIT3, DAB2IP,
IL18, ZNF654, PLXNA1, CTSD, CDH17, FRMPD1, NCOA5, MLLT11, NGFR, JAZF1, DNMT3B, KCNH2, NES, IL17A, RASSF3, AHR, CD247, CDH1, IGFBP5, CCL19, IL21, ADRM1, TFPI2, DOCK6, TMPRSS2,
FSD1L, TCIM, MGMT, TRPV2, IL23R, KIR2DL4, STAT3, FGF2, EYA4, CTBP1, BTF3, CADM1, IL24, FSIP1, EGLN3, IGFBP2, ANXA1, ITGA6, FAS, GSTK1, DPY30, KLK11, NLK, FABP6, LGALS3,
GATA2, EIF3E, HNRNPD, SIX1, HNRNPH1, CCN1, PANX1, GPR4, GSN, NR4A2, IDO1, PARP2, CD276, MAPK3, MMP17, WIPF1, MUCL1, RPSA, EVX1, CCR2, GSTT1, SALL4, CCN6, PLD2, SPARCL1,
LGR4, NDUFA13, RETN, RAB22A, MMP11, ANXA8, CDK2, CXCR3, ZCCHC12, HINT2, CHFR, MORC2, ERBB3, APEX1, MDC1, DOC2A, CD28, TP73, MAP3K3, HOXD12, MAP4K4, RAB11FIP3, FLNC, UBA2, KDR,
MLKL, DFFA, CCL2, BRD7, CAPN1, MCAM, PRRX2, SMN1, BMI1, RIPK1, SHBG, EPHA5, NOTCH3, SDC1, C2orf68, CDC42EP3, SYNM, PCGF2, ADAMTS18, PXN, CLIC3, GAL, INSR, TRIM29, TMPRSS4,
ARMH1, RACGAP1, CFL1, NPY, SERPINB5, RBX1, MMP1, LONP1, MRC1, VCL, EIF3D, MITF, APOC1, MTA2, ARF1, LZTS2, POLD1, CDK3, HOMER1, TIPE2, ARG1, CDKN2D, KMT2A, MTUS1, NOP14,
GPX3, LMO1, MAP2K4, GZMM, MAD1L1, EBNA1BP2, ALOX15, STK33, KAT2B, TNF, PBX3, RASSF8, COX8A, PUF60, ACE, ANXA11, SEC14L1, PARP9, MXI1, WWP1, SPRY2, TRIM28, RAPGEF3, SH3GL2, TRAM1,
VSNL1, PRMT7, KRT7, PPIL3, CCDC106, ZNF217, EMC6, S100A2, PDK1, GTF2H1, FBLN2, IGF1R, CDK10, PRPF31, TRIM14, FSCN1, DSG3, MAF1, BIRC3, LGALS7, DACT2, CEP55, PDPK1, PLA2G2A, TRAF2,
HOXC10, SERPINB9, ADAR, RABGEF1, SLC2A1, DNMT1, FGF3, HOXD4, EIF2AK4, PALB2, CXCR6, KCNH1, GSDME, HAMP, RNF180, GINS4, FBXO45, BCL2L1, C1GALT1, ANXA7, PRAME, BRINP1, SDCBP, CSE1L, ETV1,
HYAL3, FAAH, MYO6, KEAP1, BLACAT1, WASF1, ACP5, CUL4A, RAB1A, OLFM4, DDR2, ANP32A, FOLH1, THBD, EPB41L3, XIAP, GPC5, CRNN, PRSS3, ATG4D, IST1, CMTM3, STAB1, MSH3, MDK,
SOX7, CXCR4, FTO, SDC2, SET, KCNK9, IL13RA2, ALCAM, GPR39, ZPR1, AMOTL1, REG1A, TMOD1, CASP3, ENDOG, KIFC1, RBP2, TNFAIP8, KRIT1, TNFRSF1A, NEFL, ZFHX3, NEDD9, ASPA, IL37,
PDIA6, CLU, PPARD, SLC6A5, RAPH1, KLK10, FSTL1, H3C10, ATG5, ST14, ADAM23, HAS3, DSC1, F11R, PKM, CA7, CDK1, GZMB, CMPK2, CLCA4, CMA1, NCOA4, PEBP4, GRPR, EGF,
MTBP, TNC, EPHB3, RIGI, TFAP2A, STK31, AKIP1, PRPF38B, PGR, LMTK3, MRPL39, B3GNT3, FLT4, DPYSL3, PECAM1, TSPAN31, HNRNPC, RELA, VDR, PER1, GSTM1, PDLIM5, NRP2, MUC6, IL13RA1,
FRMD4A, TIPE1, DAB1, PTPRA, SULT1A1, F2, TRIM24, S100A4, ALDH1A1, SUSD6, GALC, CEACAM6, PAK1, ATG4A, MAP3K5, OXTR, MTHFR, IGF2R, SOX12, REG4, TPST1, THEM4, SIRT3, IL23A, BAD,
LOXL2, LAMP1, CALM2, MMP9, MPZ, OBP2A, RAB39A, VWA5A, CCL21, CLPTM1L, KLK15, PRRT2, BGN, GABPA, ZNF639, KLF4, SIRT2, KCTD20, INTS2, ALOX5, ERN2, KLF7, GPC3, CCNL1, AKT1,
MUC13, GPX2, ARL6IP5, RECQL, AHNAK2, UVRAG, HNRNPDL, KPNA2, NCOA3, CD163, BAX, YWHAZ, PINX1, NUP62, KRTAP1-1, PBRM1, E2F1, F2RL1, CNMD, CYP19A1, MT1X, ZFP57, PRMT5, C5AR1, UCHL1,
TEAD1, NRAS, CAPG, ODC1, IL4, NEK2, ADM, DAB2, ANG, ITGBL1, BRCA1, NEU1, MXD1, EIF5A2, SNCG, CALM1, NLRP6, P2RX5, IL10, PDCD1LG2, SHMT2, ARPC4, DEFB1, CREM, HOXD9,
ASRGL1, KLB, LPAR3, SFRP1, ESR1, ACKR1, ABHD11, LGALS4, SEMA3D, NBN, NFE2L2, THUMPD1, PSMB8, ILK, SMAD1, PSMD7, ADAM28, RXRG, SDR9C7, PLAC1, OLA1, ADAMTSL4, IMP3, LGI1, CKAP4,
CUL3, EPHA1, CISH, IL12RB2, CITED2, RDX, STS, ARHGDIB, FOXP3, SYCP3, WDR62, FGFR3, ICAM1, GLI1, CYB5R2, CIB2, ENO1, CD55, ANTXR2, TCF7, RIPK2, CD81, EPM2A, BHLHA15, MYOZ2,
FFAR4, SPINT1, NANS, LIFR, SLPI, CLDN11, HTATIP2, PTN, COX5A, LMLN, PTP4A3, MOK, NT5E, POU3F3, KDM3A, TRPV6, IL15, OTUB1, TSC2, IGF1, B4GALT3, WDR20, ANGPT2, TLR5, BRK1,
NEURL1, HLA-G, TRIM25, WNK1, TCF21, SLC7A5, CAMKMT, SPA17, SMYD3, PML, HAVCR2, IGFBP7, HDAC4, NANOG, LRPPRC, ABCB1, CRABP1, SNX10, ARHGAP24, DGLUCY, NRP1, BRD4, HSPE1, GBP1, ETV6,
ERAP2, GABARAPL1, SATB2, TMSB4X, MED15, NAA10, ITGA4, RAD51, SEMA3E, NANOS3, DCLK1, MACC1, KIF1B, CYP1B1, ACTA2, LPAR1, TAS2R38, PROX1, RUFY3, CALCA, SIAH1, HMGB1, ZHX2, HHIP, LOXL4,
CCN2, SPRR2A, CA13, CA9, L1CAM, CTSF, FBXO2, USP2, SOX11, MMP13, RARRES2, MMP2, FLI1, KIF11, PDPN, SDHD, TAGLN2, TRIM71, BIRC5, MRTFA, UGCG, NOB1, LRRC32, FTH1, ELAVL1,
POMC, MKNK1, CLEC10A, IQGAP3, NISCH, F2R, CSF3, TIMM50, LILRB4, STC2, KRT2, SOCS1, KDM4B, JAK1, CXCL12, DOK2, DERL1, MAP4K1, NPR1, VEGFB, SIGLEC7, NEDD8, MST1, PADI4, PCDH10,
SGO1, FXYD3, SDS, ECT2, HMGN5, DPP4, HRAS, STX6, FSD1, PPP4C, MAOA, CASP12, PTK7, NCOA7, GABRB3, ZC3H13, GATA6, MFHAS1, FUS, KLK12, MAP4, KIF2A, TRIM66, IL1B, UPK2,
CLDN1, YEATS4, FLOT1, PHB1, HOXD10, TMT1B, CAPZA1, MTSS1, HLTF, TRIM44, PIN1, FGF9, CCDC85B, WNT11, COL5A1, NPC1, TSHR, GGTLC3, AIFM3, PIM3, FGF4, JUN, EP400, FABP5, FMN2,
RRM2B, CDX2, MYO5A, ATR, KDM8, TLN1, ADAM9, HSD17B2, HDAC2, TENM3, FRAT1, PFKFB3, CXCL2, S100A6, CTCFL, KIT, WNT2, SLC25A3, WWC3, INPP5D, DDX3X, LYVE1, TM4SF1, IL6, TBX2,
NPRL2, EFEMP1, PHGDH, TFAP2C, MASTL, SPAG5, XAGE1B, NTRK2, NDRG1, SFRP4, MUC17, GALNT5, ID1, LSR, CCR4, AKT2, NLRC5, DPYD, WNT5A, INSL3, TRAP1, LIMS1, PTPN11, ZDHHC2, GABRA3,
SARDH, EED, FOXN2, MYOD1, VGLL4, PRKD1, NCAPD2, HELLS, VPS51, H3C7, RRS1, SDHB, RIN1, WNT1, NR1I2, SOX10, BMAL1, MFN2, PKN3, ESR2, RTRAF, PSMA7, PDGFRA, GAGE12G, STARD8,
TMEM207, DPT, MAGI2, AR, DACH1, FGF13, OSMR, PRRX1, MCAT, SRPK1, ITGB1, DHCR24, RAP1A, TFF3, API5, TWSG1, CSTA, DYNLL1, ZNF569, CDKN1C, AGTR1, TMEFF2, ANXA8L1, AFAP1L1, H3C11,
HGF, CCR6, ATRAID, TP63, ING4, CELA3B, AZGP1, SULF2, KIF18A, PLCE1, MTOR, GRB7, ACKR3, DCC, CD82, CARD10, LCP1, TYMP, PSIP1, PIWIL2, LMX1A, RNASE3, GSTP1, BRMS1, STOM,
EIF3B, BTG3, PSAP, LILRB2, ALG3, PSMD9, PAK5, C1QBP, ATF4, BIN1, EHMT1, ANXA13, CTLA4, BCL6B, BUB1, RAB3D, CALD1, CDA, NLRP2, BHLHE40, CD33, ATG9A, MT1M, ZNF750, ANGPTL4,
IL17RB, EP300, HDAC8, NTN1, MT1A, SEMA3B, ROPN1L, FOXR2, PLAU, BMP4, COL6A3, MGP, ANXA2, PDHA1, NUCKS1, RAD52, USP9X, SSH3, GRP, ETFA, SIRT1, MMP16, RSU1, CITED1, AQP3,
ELK3, ECM1, SPHK1, JDP2, MEDAG, HOPX, PKLR, SLC5A5, CUL4B, MUTYH, IKBKE, LATS1, SLC6A2, GPI, CRY1, CASP1, HAX1, CDK7, CEACAM5, RAB25, ENO2, SOX18, HSPB3, TMEM17, PGF,
AQP9, IRS2, SETD2, IL17C, GPBAR1, APP, WHRN, PPP1R8, MIB1, DERL3, HDAC3, SYTL2, AXIN1, IRS1, SLC39A6, CLIC1, FMO5, CLDN5, GAGE12F, PELP1, GSR, YY1, CYLD, TICAM2, PTOV1,
PRR11, MUC1, RFC1, SIAH2, GRN, SESN2, SERPINB13, FLNA, ABCG2, PAK4, TSPAN15, TMSB10, CEACAM7, PCDH9, DESI2, IDH1, TGFBR1, MYD88, GAPDH, MCM2, BIRC6, LAMTOR5, SEPTIN6, GKN1, MAP3K11,
MAT2A, MMP7, EPCAM, HOXA10, FHIT, SPOP, NR2F6, ATM, ALYREF, RAD51B, PYCARD, KIR2DL2, INPPL1, TNFRSF10B, EPHB1, CA2, SCAMP1, ATG16L1, RET, RAI2, PLXDC2, NUDT18, MCCC2, SFRP2, CTDSPL,
FEV, PTPA, ANKRD30A, YES1, SLC38A1, IFITM1, VHL, GAGE12E, MYH9, TJP1, CSF2RA, POFUT1, MTRR, TNFRSF25, TNFAIP6, PCDH8, NUDT5, SPINK5, CERS2, PLXNB3, CCNE1, MMP28, SOCS6, SOX8, EPS8,
KIF20A, CYP2F1, EREG, NUDT1, CCDC6, SPDEF, PRDX1, SMAD7, FUT4, MYOZ1, CEACAM3, STARD13, GOSR1, TTF1, EMP1, NOS3, LMNA, CD47, PLOD2, PROK2, PSMC3IP, RAB40B, LGALS1, SLC52A2, ACP6,
HSPA4, PGRMC1, CLDN10, DLGAP1, TG, THOP1, DAAM1, ASIP, ARID1A, AQP5, CEP126, CA12, DIAPH3, PCDH7, GLP1R, TIMP2, FRK, RHOC, TSPAN12, TUG1, LANCL1, SRD5A1, ADORA2A, EHD1, CSH1,
DPPA2, HNF4A, TKT, UBD, ICOSLG, NKX2-1, HMMR, KMT2D, AFP, STK26, PLK4, TAFAZZIN, XPO1, CLASP2, ITGB2, CNN2, MSLN, PLCG1, MLANA, TRIM59, LAPTM4B, NOP16, LETMD1, RASSF6, AQP1,
CDH11, DAP, POU2F2, IL2RB, IGF2BP1, CSTB, EPHX1, MYCN, PRDM1, SLC16A3, COMMD3-BMI1, GSC, CHAF1A, NR5A2, GAGE12D, CAD, IL1R1, TACC3, CD151, CPE, OXA1L, ZNF521, HOXB2, PDLIM4, CTNNB1,
S100B, TNFRSF1B, NME1-NME2, P3H3, HOXA13, RASSF10, NOD2, EPO, AOC3, PKHD1L1, PMP22, NPEPPS, TIMELESS, MUS81, MSMB, DNM1L, EPHB2, SPINT2, TET2, ATG9B, FOXJ1, UQCRC1, EGLN1, CEP78, CCL22,
TRIM23, MUC4, EHD2, INHBB, PSG2, NR1D1, XPO5, MYOM2, EPAS1, CXCL1, TRPS1, PMS1, CSH2, MAGEC2, ERCC2, NFKB1, CCL8, HLA-B, RRP1B, MYC, DKK3, SLCO6A1, H3C1, CDKN1B, PDSS2,
SIRT4, PTHLH, DUX4, AGBL2, WNT5B, PLAAT4, CLCN3, INSL4, CDC42, RRBP1, CEP57, GCNT2, MYO10, FOXO4, AICDA, PRKCZ, EVA1A, GATA5, OGA, HOXA4, BCL10, DDC, SPON2, LIMD2, EMX2,
TUBA4B, CCN4, KIF3B, SORD, SEPTIN2, NUAK1, CASP8, TPX2, HSP90AA1, ETS1, FGFRL1, EIF4E, CLSTN2, HNRNPA2B1, DYNLL2, XRCC5, EHF, RAC1, EDNRB, PTPRJ, TP53, NEDD4, GALNT3, TGFBR2, RDM1,
HSF1, HSD3B2, TFRC, IBSP, IGFBP3, XPNPEP2, RUNX1, EZH2, POSTN, CDK19, MET, SEC14L2, BST2, DIMT1, IFITM3, GCNT3, CXCL14, AGER, GALNT6, CCKBR, GPER1, CXCL5, FGF7, CTSA, KLK5,
OPRPN, BCL2, LTO1, RIOX2, ZNF326, WEE1, MRPL41, CD74, DPH1, NME2, PRSS50, ILRUN, FBXW7, MTNR1A, VPS13C, PDRG1, TPM2, NOC2L, TYMS, DLC1, LAMB3, ZNF185, DAPK1, APOM, CFTR,
RNF187, CHD4, ADGRE5, ITGA2, KIF2C, HTRA1, FOXP1, CLDN6, TMEM88, FN1, FOSL1, HMOX1, LEP, ARPC1B, GAGE12B, VAV3, HEATR6, BRF2, ERCC5, THSD7A, BAG1, MFAP5, HSPA14, SOX2, TXNRD1,
ADRB1, CHGA, RFC2, ERBB4, FERMT2, HOXC8, CHKA, IGFBP4, PROS1, SMAD3, SLC16A4, GDE1, RAB14, RBM38, CPEB1, HOXB7, SLC28A3, PPIA, TMED7, NPM1, PARD3, CASS4, PSCA, OCIAD2, ABCB5,
PPP1R1B, HOXC5, GJA1, MAGEA2B, XRCC1, PTBP1, ANXA3, KLK3, CXCL13, SIGLEC1, ADAMTS13, PCNA, EFNA1, ZKSCAN3, VIM, CCR5, SMYD2, PREX1, FOXO6, SCD, UCN3, RUNX3, MAP2K7, PSAT1, SOCS4,
BTBD7, SYT1, RPA1, RAP2B, RTL1, RCC2, PRDX2, FAT4, ISG15, CREB5, STC1, PIK3CA, VEGFA, IL1A, GDF11, HERC5, GAB1, DIABLO, TERF1, CCDC8, UHRF1, PLCD1, DNAJB6, EPHA10, S100A8,
FLOT2, RECK, NQO2, FHL1, CYP1A1, PIK3CD, CD27, PTPN12, BNIP3, SERPINA5, APOE, CYP3A4, LLGL1, TWIST1, SETDB1, GHR, TPM4, MUC2, STK11, BOK, TPM1, CRYAB, DNM2, PPA1, HES1,
CEACAM1, RGS6, DLL3, SEMA7A, KIF4A, H3C8, CCL18, SDHAF2, CD53, NNAT, INSM1, BPTF, STOML2, ZCCHC9, WNT7A, WDHD1, RNF38, NR4A1, ITGA1, CHI3L1, IL17D, LYPD5, BATF2, CDC6, CD86,
KLLN, SLC52A3, ROR2, VCAM1, ATF3, NCAPG2, ACKR2, NR0B1, LIPH, HDGF, RASAL1, AGK, DDT, IPO11, DEUP1, KAT7, TGM3, MBTD1, ADAMTS6, FAM163A, BCAR1, CD80, SP1, NR2C2, AKR1B10,
CRCT1, SSH1, CTAG1B, ALB, SIX6, DICER1, PLK1, ATP2A3, SIX4, KL, TP53I3, PDCD5, SLC6A8, FKBP9, TBL1XR1, ESD, NUCB2, CHD1L, AGR2, FMNL3, PTGS2, S100A11, CD44, ADRA1A, CXCL8,
GJB1, UBQLN1, CEMIP, PIM1, ACTB, TAGLN, RAB27B, HOXC6, TRIT1, MAPK7, HK2, ST3GAL3, GJB2, SOCS3, C2CD5, HMGA1, TM7SF2, B2M, TWF1, SERPINF1, LGR5, MMP25, SIRT7, DCTN4, ACTR2,
HNRNPM, TMEM41A, LIN28B, CD24, KLF17, BPIFA1, PKP3, DSG1, ADIPOQ, HPGD, FGFR4, IL9, G6PD, TRPM7, NOS2, UBAP2, KIR2DS4, GAGE12C, USP17L2, ASPN, GAGE12I, VRK1, ZEB2, PIWIL1, SCGB2A1,
CUL1, CALM3, TLR2, TYK2, ZNF668, CREB1, NTSR1, CPSF4, MGLL, HOXA9, CAV1, NOS1, CD274, SELL, CHST9, SEMA4D, MICA, GGT1, ZMAT1, PLAG1, SGPP1, SENP1, APLP2, AZIN2, HSPB8,
MME, USP22, MAP3K7, SKP2, FOXA2, IKZF3, TNS4, TCF7L2, COL1A2, H3C12, FGFR1, FANCF, CCNA1, KLRC4-KLRK1, MTDH, MECP2, MST1R, SPSB3, CDC27, BCL2L11, GRB2, NET1, KRT18, CDKN1A, ATF2,
KDM5B, PMS2, CPSF2, RPE65, HOXD13, RBBP6, NFIB, ASAP3, CX3CR1, ALK, ST6GALNAC2, ACVR1C, NLRP3, FOXA1, HIPK3, FADD, TWIST2, LGALS9, S100A9, HSPA5, CHEK1, ITGAX, IL27, SPP1, FOXC2,
KRT5, PTCH1, CMPK1, PRKCI, EPHA2, OGG1, OCLN, HLA-C, ACKR4, ZFTRAF1, TAB3, PDCD1, FEZ1, THBS2, TK1, RNF113A, HYOU1, S100A7, PIP4K2A, ING2, RAF1, KIDINS220, SCGB2A2, PPARG, UPK1A,
PNKD, KMT5A, PPBP, BRCA2, ENG, XAGE1A, COL11A1, MEOX1, ECE1, DVL2, PCLAF, SNAI2, KCNA5, CTNND2, KLK13, AURKA, DHX32, CCAR2, TRIO, NEO1, STIP1, ITGB4, NDRG2, GRHL2, CORO1C,
RB1, SLC52A1, SYT12, RTKN, HAS2, RFC5, CALR, HDAC1, CYFIP1, NUDT15, MMP14, YAP1, VEGFC, TNFSF10, TNFSF13, BRD2, PRC1, NOVA1, SCARA5, STRAP, THY1, CRK, IFNB1, CADM4, CHAF1B,
VASH1, CD68, TSC1, SQSTM1, TNFRSF11B, CD40, CDH6, CFLAR, SRPX2, GAP43, ADAMTS1, CXCR1, SMUG1, BIRC2, DES, RAD21, LETM1, RGS16, DLX4, NAV3, ATAD3B, SAMM50, AIM2, CUX1, RIOX1,
PIK3CB, HMGA2, DCUN1D1, TMEM97, TIMP1, LEPR, BCL2L12, OPA1, SUMO1, AKAP12, F2RL2, BDNF, LMNB1, DLD, NQO1, USP33, ALDH1A3, TSLIG3A, TUBB3, SAA1, GAGE7, MSH2, MRE11, TMPRSS13, XAF1,
MPC2, ESRRA, ZFX, PDGFA, PTBP3, DRAM2, MDM2, ELMO3, PNPLA2, MYO1B, VASN, GRB14, PRKN, SST, CYP27B1, CYP2B6, RCAN1, TCN1, GCNT1, EPHB4, UBE2C, OLR1, FKBP4, SFN, DDR1,
GORASP1, EXO1, CST6, PAG1, FZR1, CCNB1, EFEMP2, NKX3-1, LRIG1, PTPRC, SULF1, NOTCH1, KDM4A, PRDX6, TNFRSF14, PTTG1, PDE4D, VAMP8, HSPB1, DAPK3, ANXA5, MARCHF9, SYK, HPGDS, ATL1,
ADAMTS8, ITGAV, PIK3CG, CPA4, ADAMTS9, GNA12, SLC1A5, HNF1A, FOXC1, LUM, MT1G, SIRT6, ROCK1, MSN, CAMP, GSE1, TGFB1, TP53BP1, ROBO3, IER3, STIM2, MAD2L1, IFIT3, CCBE1, RABL3,
CBX7, CACNA2D3, ASCC1, HSP90B1, GDF15, TAC1, RALBP1, CD9, KAT5, RRM2, FAT1, MDM4, IL32, PAQR3, SLC20A1, SOX4, BUB1B, SOSTDC1, LGALS7B, MMP10, MMP20, CSF3R, PRKDC, RGS20, MAPK1,
CLIC4, MARK2, ISOC1, F3, CAV2, RPL34, ZNF692, BTG1, ANGPTL2, ZEB1, VEGFD, FOS, SFRP5, SLC22A2, CKS1B, DCD, COL18A1, RECQL4, WDR48, E2F6, SRC, MRGPRD, FLT1, CUEDC2, NMNAT2,
P2RX7, PBXIP1, GPX1, TRAF3IP3, RGS5, EWSR1, LAMC2, ELK4, MAL, EPHA6

Gene list: Secondary Malignant Neoplasm Of Lymph Node
Link: https://www.disgenet.org/browser/0/1/0/C0686619
